Set: TG(16:0/20:3(5Z,8Z,11Z)/20:3n6)
Species: Homo sapiens
Database: Harmonizome dataset HMDB Metabolites of Enzymes
Link: http://www.hmdb.ca/metabolites/HMDB44181
Set type: metabolite
Association: protein-metabolite associations by manual literature curation
Measurement: association by literature curation

Genes (34):
- CPT2 (carnitine palmitoyltransferase 2)
- P4HB (prolyl 4-hydroxylase subunit beta)
- LPL (lipoprotein lipase)
- APOE (apolipoprotein E)
- MTTP (microsomal triglyceride transfer protein)
- MOGAT1 (monoacylglycerol O-acyltransferase 1)
- LIPG (lipase G, endothelial type)
- LIPE (lipase E, hormone sensitive type)
- PLB1 (phospholipase B1)
- PNLIP (pancreatic lipase)
- CD36 (CD36 molecule (CD36 blood group))
- PNLIPRP2 (pancreatic lipase related protein 2 (gene/pseudogene))
- CEL (carboxyl ester lipase)
- DGAT2 (diacylglycerol O-acyltransferase 2)
- PNPLA3 (patatin like domain 3, 1-acylglycerol-3-phosphate O-acyltransferase)
- APOA1 (apolipoprotein A1)
- APOC3 (apolipoprotein C3)
- APOB (apolipoprotein B)
- PNLIPRP1 (pancreatic lipase related protein 1)
- MOGAT3 (monoacylglycerol O-acyltransferase 3)
- MGLL (monoglyceride lipase)
- CPT1A (carnitine palmitoyltransferase 1A)
- APOA4 (apolipoprotein A4)
- LIPC (lipase C, hepatic type)
- MOGAT2 (monoacylglycerol O-acyltransferase 2)
- CES1 (carboxylesterase 1)
- CETP (cholesteryl ester transfer protein)
- DGAT1 (diacylglycerol O-acyltransferase 1)
- CPT1B (carnitine palmitoyltransferase 1B)
- PNPLA4 (patatin like domain 4, phospholipase and triacylglycerol lipase)
- LIPA (lipase A, lysosomal acid type)
- SLC27A1 (solute carrier family 27 member 1)
- APOA5 (apolipoprotein A5)
- LIPF (lipase F, gastric type)
